Discordant atrioventricular connection
Homo sapiens, Human Phenotype Ontology gene annotations

Connection of the right atrium to the left ventricle and of the left atrium to the right ventricle in a biventricular heart.

Identifier: HP:0011553
Synonyms: Discordant atrioventricular connexion
Parent terms: is a Abnormal atrioventricular connection

Genes with this phenotype in their diseases (2):
- DAW1 (dynein assembly factor with WD repeats 1): ciliary dyskinesia, primary, 52 (OMIM:620570, 1/6)
- CIROP (ciliated left-right organizer metallopeptidase): visceral heterotaxy 12 (OMIM:619702, 2/21)
